Organism: Homo sapiens
Source: Harmonizome dataset CCLE Cell Line Gene Mutation Profiles
Set type: cell line
Association: gene-cell line associations by mutation of gene in cell line
Measurement: gene mutation by hybrid capture sequencing

Genes (125):
- PEX5L (peroxisomal biogenesis factor 5 like)
- PDK4 (pyruvate dehydrogenase kinase 4)
- ESR1 (estrogen receptor 1)
- HNF1A (HNF1 homeobox A)
- MECOM (MDS1 and EVI1 complex locus)
- GUCY2C (guanylate cyclase 2C)
- MAML3 (mastermind like transcriptional coactivator 3)
- PEAK1 (pseudopodium enriched atypical kinase 1)
- HIF1A (hypoxia inducible factor 1 subunit alpha)
- PML (PML nuclear body scaffold)
- FBN2 (fibrillin 2)
- EPHA6 (EPH receptor A6)
- SULF1 (sulfatase 1)
- ITGB1 (integrin subunit beta 1)
- NOS3 (nitric oxide synthase 3)
- NPR1 (natriuretic peptide receptor 1)
- SEPTIN6 (septin 6)
- RECQL4 (RecQ like helicase 4)
- BTG1 (BTG anti-proliferation factor 1)
- MLF1 (myeloid leukemia factor 1)
- GPC3 (glypican 3)
- MAST4 (microtubule associated serine/threonine kinase family member 4)
- LRRK2 (leucine rich repeat kinase 2)
- MYH1 (myosin heavy chain 1)
- RHOA (ras homolog family member A)
- NAV3 (neuron navigator 3)
- PIK3C2A (phosphatidylinositol-4-phosphate 3-kinase catalytic subunit type 2 alpha)
- TP53 (tumor protein p53)
- PRKCA (protein kinase C alpha)
- NCAM1 (neural cell adhesion molecule 1)
- ITPR1 (inositol 1,4,5-trisphosphate receptor type 1)
- HRAS (HRas proto-oncogene, GTPase)
- AXL (AXL receptor tyrosine kinase)
- ADAM28 (ADAM metallopeptidase domain 28)
- AKAP12 (A-kinase anchoring protein 12)
- PGR (progesterone receptor)
- MAF (MAF bZIP transcription factor)
- FN1 (fibronectin 1)
- ETV1 (ETS variant transcription factor 1)
- EPHA10 (EPH receptor A10)
- ALS2 (alsin Rho guanine nucleotide exchange factor ALS2)
- NR1H2 (nuclear receptor subfamily 1 group H member 2)
- ITPR2 (inositol 1,4,5-trisphosphate receptor type 2)
- BAG6 (BAG cochaperone 6)
- FLI1 (Fli-1 proto-oncogene, ETS transcription factor)
- NUMA1 (nuclear mitotic apparatus protein 1)
- NFATC1 (nuclear factor of activated T cells 1)
- MAP3K14 (mitogen-activated protein kinase kinase kinase 14)
- NPM1 (nucleophosmin 1)
- CACNB2 (calcium voltage-gated channel auxiliary subunit beta 2)
- MAPK14 (mitogen-activated protein kinase 14)
- CYP3A4 (cytochrome P450 family 3 subfamily A member 4)
- NFIA (nuclear factor I A)
- MAPKAPK3 (MAPK activated protein kinase 3)
- VEGFC (vascular endothelial growth factor C)
- TSSK2 (testis specific serine kinase 2)
- STAT5A (signal transducer and activator of transcription 5A)
- SLK (STE20 like kinase)
- ILK (integrin linked kinase)
- SEPTIN9 (septin 9)
- PLCB2 (phospholipase C beta 2)
- STK4 (serine/threonine kinase 4)
- CLTCL1 (clathrin heavy chain like 1)
- ADAMTS19 (ADAM metallopeptidase with thrombospondin type 1 motif 19)
- PDE4DIP (phosphodiesterase 4D interacting protein)
- RBPJ (recombination signal binding protein for immunoglobulin kappa J region)
- BRCA2 (BRCA2 DNA repair associated)
- DGKB (diacylglycerol kinase beta)
- KLK7 (kallikrein related peptidase 7)
- ASTN1 (astrotactin 1)
- FBN1 (fibrillin 1)
- CHD8 (chromodomain helicase DNA binding protein 8)
- LRP1B (LDL receptor related protein 1B)
- PMS1 (PMS1 homolog 1, mismatch repair system component)
- STRADA (STE20 related adaptor alpha)
- NPAP1 (nuclear pore associated protein 1)
- NFKBIA (NFKB inhibitor alpha)
- UNC13C (unc-13 homolog C)
- SPEG (striated muscle enriched protein kinase)
- SORL1 (sortilin related receptor 1)
- EIF3A (eukaryotic translation initiation factor 3 subunit A)
- PRKCI (protein kinase C iota)
- NOTCH1 (notch receptor 1)
- ROBO2 (roundabout guidance receptor 2)
- DIP2C (DIP2 acetate--CoA ligase C (putative))
- MAPK12 (mitogen-activated protein kinase 12)
- SRPK1 (SRSF protein kinase 1)
- RPN1 (ribophorin I)
- TMEM123 (transmembrane protein 123)
- CSMD3 (CUB and Sushi multiple domains 3)
- EPHA5 (EPH receptor A5)
- HERC2 (HECT and RLD domain containing E3 ubiquitin protein ligase 2)
- MAP2K1 (mitogen-activated protein kinase kinase 1)
- PDZRN4 (PDZ domain containing ring finger 4)
- STK31 (serine/threonine kinase 31)
- PLCG1 (phospholipase C gamma 1)
- CREB3L2 (cAMP responsive element binding protein 3 like 2)
- PIP4K2A (phosphatidylinositol-5-phosphate 4-kinase type 2 alpha)
- DYRK1A (dual specificity tyrosine phosphorylation regulated kinase 1A)
- TTN (titin)
- PAX3 (paired box 3)
- EXT1 (exostosin glycosyltransferase 1)
- TET1 (tet methylcytosine dioxygenase 1)
- ADAM17 (ADAM metallopeptidase domain 17)
- TAF1 (TATA-box binding protein associated factor 1)
- SIRT1 (sirtuin 1)
- TLE1 (TLE family member 1, transcriptional corepressor)
- SRPK2 (SRSF protein kinase 2)
- UBE3B (ubiquitin protein ligase E3B)
- MAPK11 (mitogen-activated protein kinase 11)
- ALPK1 (alpha kinase 1)
- PRRX1 (paired related homeobox 1)
- BAX (BCL2 associated X, apoptosis regulator)
- FGFR3 (fibroblast growth factor receptor 3)
- ADGRG4 (adhesion G protein-coupled receptor G4)
- MAP3K1 (mitogen-activated protein kinase kinase kinase 1)
- CDC42BPG (CDC42 binding protein kinase gamma)
- C1QTNF12 (C1q and TNF related 12)
- MEF2A (myocyte enhancer factor 2A)
- AURKC (aurora kinase C)
- PRKDC (protein kinase, DNA-activated, catalytic subunit)
- TLK1 (tousled like kinase 1)
- GRIA3 (glutamate ionotropic receptor AMPA type subunit 3)
- DCLK3 (doublecortin like kinase 3)
- MYLK3 (myosin light chain kinase 3)

Gene set: KNS62
